DNA replication initiation
Homo sapiens, Harmonizome dataset GO Biological Process Annotations 2023

The process in which DNA-dependent DNA replication is started; this involves the separation of a stretch of the DNA double helix, the recruitment of DNA polymerases and the initiation of polymerase action. (Gene Ontology, GO_0006270)

Link: http://amigo.geneontology.org/amigo/term/GO_0006270
Set type: biological process
Association: gene-biological process associations from curated gene annotations
Measurement: association by literature curation

Genes (22):
- CDC34 (cell division cycle 34, ubiquitin conjugating enzyme)
- CDC45 (cell division cycle 45)
- LRWD1 (leucine rich repeats and WD repeat domain containing 1)
- MCM10 (minichromosome maintenance 10 replication initiation factor)
- MCM2 (minichromosome maintenance complex component 2)
- MCM3 (minichromosome maintenance complex component 3)
- MCM5 (minichromosome maintenance complex component 5)
- MCM7 (minichromosome maintenance complex component 7)
- NOC3L (NOC3 like DNA replication regulator)
- ORC1 (origin recognition complex subunit 1)
- ORC2 (origin recognition complex subunit 2)
- ORC3 (origin recognition complex subunit 3)
- ORC4 (origin recognition complex subunit 4)
- ORC5 (origin recognition complex subunit 5)
- ORC6 (origin recognition complex subunit 6)
- POLA1 (DNA polymerase alpha 1, catalytic subunit)
- POLA2 (DNA polymerase alpha 2, accessory subunit)
- PRIM1 (DNA primase subunit 1)
- PRIM2 (DNA primase subunit 2)
- PURA (purine rich element binding protein A)
- RPA4 (replication protein A4)
- TOPBP1 (DNA topoisomerase II binding protein 1)
